PMC10115648-41591 2023 2271 MOESM3 ESM.xlsx-ST18 SMR-SMR Results For Lipid-Trait Gene-Lipid And Gene-Trait Associations ST18
Homo sapiens, Enrichr library Rummagene transcription factors

Study: PMC10115648
Set type: gene sets mined from supplementary tables of open-access papers
Resource: https://rummagene.com/

Genes (15):
- DAGLA (diacylglycerol lipase alpha)
- FADS3 (fatty acid desaturase 3)
- CPSF7 (cleavage and polyadenylation specific factor 7)
- RAB3IL1 (RAB3A interacting protein like 1)
- SDHAF2 (succinate dehydrogenase complex assembly factor 2)
- FTH1 (ferritin heavy chain 1)
- FADS2 (fatty acid desaturase 2)
- FADS1 (fatty acid desaturase 1)
- INCENP (inner centromere protein)
- TMEM138 (transmembrane protein 138)
- TMEM216 (transmembrane protein 216)
- TMEM258 (transmembrane protein 258)
- MYRF (myelin regulatory factor)
- ASRGL1 (asparaginase and isoaspartyl peptidase 1)
- BEST1 (bestrophin 1)
